ACO (HMDB01206)
Homo sapiens, Enrichr library HMDB Metabolites

Set type: enzymes and proteins linked to a metabolite
Resource: http://www.hmdb.ca/downloads

Genes (57):
NAT1, HAT1, KAT5, SAT1, ALAS1, GTF3C4, CHAT, NCOA1, KAT2B, HGSNAT, KAT6B, ELP3, MLYCD, DLD, DLAT, HMGCL, ACSS2, GNPNAT1, EP300, CLOCK, PC, SAT2, ACAT1, KAT7, ACSS1,
HADHB, ACACB, HMGCS2, NAT2, AANAT, KAT6A, PDHA2, ALDH6A1, ACAA2, KAT2A, ACAA1, FASN, CREBBP, OXSM, ACLY, PDHA1, CDY1, ACOT12, NCOA3, ACACA, GCAT, CS, ACAT2, HMGCS1, SLC33A1,
CDY2A, CRAT, PDHB, ALAS2, CDYL, NAGS, KAT8
